# Immunodeficiency 75

Organism: Homo sapiens
Source: Rat Genome Database disease ontology annotations
Evidence codes: IAGP association of genotype and phenotype

Genes annotated directly (1):
- TET2 (tet methylcytosine dioxygenase 2): IAGP from OMIM

Identifier: DOID:9004835
Synonyms: IMD75; Immunodeficiency-75 with lymphoproliferation
Parent terms: is a primary immunodeficiency disease
